GJA5 (Homo sapiens): relations recorded in MSigDB transcription factor motif sets

GJA5 has its expression controlled by ETS1; ETS2; JUN; MYOD1; MYOG; STAT5A.